Organism: Mus musculus
Source: Enrichr library MGI Mammalian Phenotype Level 4 2024
Set type: genes associated with a phenotype
Resource: http://www.informatics.jax.org/

Genes (40):
Myd88 Ackr1 Spp1 Tlr2 Dusp1 Mep1a Cxcr2 Il10 Adar Clca1 Cd36 Ptgdr2 Ifih1 Enpp2 Aire Lepr Lbp Ahr Adam17 Lyn Ackr4 Nipbl Sftpd Irak2 Ing4
Bcl6 Grem2 Il13 Foxp3 Ticam1 Ctsc Ifngr1 Mcoln2 Mmp9 Gpr35 Il17rc Gkn2 Cpb2 Fyn CCL13

Set: Abnormal Chemokine Level MP:0008721
